Organism: Danio rerio
Source: Alliance of Genome Resources disease annotations
Evidence codes: IEA electronic annotation

Associated genes (6):
- ccl35.1 (chemokine (C-C motif) ligand 35, duplicate 1): marker via orthology, IEA based on CCL5 (Hsa)
- mbl2 (mannose binding lectin 2): marker via orthology, IEA based on MBL2 (Hsa)
- ccl35.2 (chemokine (C-C motif) ligand 35, duplicate 2): marker via orthology, IEA based on CCL5 (Hsa)
- hbl1 (hexose-binding lectin 1): marker via orthology, IEA based on MBL2 (Hsa)
- hbl2 (hexose-binding lectin 2): marker via orthology, IEA based on MBL2 (Hsa)
- hbl4 (hexose-binding lectin 4): marker via orthology, IEA based on MBL2 (Hsa)

Disease: bronchopneumonia
A pneumonia involving inflammation of lungs that begins in the terminal bronchioles, which become clogged with thick mucus that forms consolidated patches in adjacent lobules. It is caused by bacteria and viruses.
Identifier: DOID:12375
Synonyms: Bronchial Pneumonia; Bronchial Pneumonias; Bronchopneumonias; chest infection - bronchopneumonia; lobular pneumonia
Parent terms: is a bronchial disease; is a pneumonia
